Organism: Mus musculus
Source: Gene Ontology annotations
Aspect: molecular function
Evidence codes: IBA biological aspect of ancestor; IDA direct assay; IEA electronic annotation; ISO sequence orthology

Genes annotated directly (2):
- Cyp11b1 (cytochrome P450, family 11, subfamily b, polypeptide 1): enables, IDA PMID:1686470; IDA PMID:8645611
- Cyp11b2 (cytochrome P450, family 11, subfamily b, polypeptide 2): enables, IEA; IBA; ISO

GO term: corticosterone 18-monooxygenase activity
Catalysis of the reaction: corticosterone + reduced adrenal ferredoxin + O2 = 18-hydroxycorticosterone + oxidized adrenal ferredoxin + H2O.
Identifier: GO:0047783
Synonyms: corticosterone 18-hydroxylase activity
Parent terms: is a oxidoreductase activity, acting on paired donors, with incorporation or reduction of molecular oxygen, reduced iron-sulfur protein as one donor, and incorporation of one atom of oxygen
